Organism: Homo sapiens
Source: Enrichr library Descartes Cell Types and Tissue 2021
Set type: marker genes of a cell type
Resource: https://descartes.brotmanbaty.org/bbi/human-gene-expression-during-development/

Genes (213):
TTN-AS1, CHRNA1, SRPK3, STARD13-IT1, TNNC1, TMEM38A, XIRP1, TMEM52, TPM2, IL17B, ITGB6, MIR133A1, FBXO32, CDH15, SLC9A2, ZNF593, FITM1, TRPC6, MYOD1, H2BC21, GAMT, DUSP26, GPC4, AGL, MLIP,
SMPX, NRAP, TRIM32, KLHL31, TNNI1, C4orf46, LINC00526, KLHL21, SMTNL2, FZD10, PCDHGB6, MAGOHB, STYXL2, CHRND, SMYD1, GRIN3B, SCGN, TMPOP1, TPTE2P3, MYL11, ITGB1BP2, SPMAP2L, TMEM182, GAL3ST1, CACNA1S,
ATP2A1, MAMSTR, TOLLIP-DT, ARHGAP36, FTCD, CORO6, MIR490, TNNT1, MYH7, MYBPC2, HSPE1-MOB4, CASQ2, CASP16P, MYL4, UNC45B, ALX4, FAM169BP, TCEAL7, TIMM23, CSRP3, TTN, TRIM55, STAC3, DUSP13B, TXLNB,
NPSR1-AS1, EIF1AY, KLHL41, MYL1, MYH15, CACNG1, FLNC, NPM3, MRLN, CMYA5, TNNI2, ACTA1, HSPB7, XIRP2, PLK5, RPS2P44, ZNF324B, TNNT2, EXTL1, STUM, MYOG, MYH3, ADAMTS8, MYOM1, MYOM3,
STPG2-AS1, TPM1, BOK, RAPSN, PPP1R3A, SGCA, CAV3, MYF6, RAD17P2, SRL, NEXN, MYBPC1, POLR1F, HSD17B1, HSPB2, VGLL3, BAK1, TOMM5, MYL5, ACTC1, MYOT, SBDS, PAX7, TRDN, TRIB3,
CARNS1, EME1, DOK7, IGSF1, RPL3P4, CHRNB1, SYNPO2L, TCEANC2, DNAJB5, CAVIN4, AK1, PPP2R3B, SATB2-AS1, CKM, DES, COX6A2, FABP3, HJV, NMRK2, SLN, GADL1, SERPINA5, MEG9, MYL6B, MYBPH,
ASB5, DLGAP1-AS3, SNORD113-3, RFPL2, SNOU13, COX7A1, PEX11G, JPH2, MYH2, APOBEC2, LINC00930, PEG10, LDB3, PACSIN3, ADPRHL1, SATL1, LINC00499, MYOZ1, LMOD3, TECRL, EGF, SLC7A11-AS1, LSMEM2, FSD2, RNVU1-32,
PRKACA, ACTN2, CFL2, TBX1, ENO3, CACNG6, TRIM54, CHAC2, KCNE5, TDRD1, MYOZ2, AGBL1, TRIM72, FAM238C, MYH8, NEB, LINC00942, TNNC2, MYOM2, NES, ATP1B4, JSRP1, LRRC38, HSPB6, RNU6-172P,
IL32, LAMTOR5, RAMP1, LINC00616, MYL2, FAHD2B, STEAP3, MYL3, SCN4A, SYPL2, MB, AGXT, TNNT3

Set: Skeletal muscle cells in Eye
